Organism: Drosophila melanogaster
Source: Gene Ontology annotations
Aspect: biological process
Evidence codes: IBA biological aspect of ancestor; IEA electronic annotation

Genes annotated directly (1):
- pelo (pelota): involved in, IEA; IBA

GO term: nuclear-transcribed mRNA catabolic process, no-go decay
The chemical reactions and pathways resulting in the breakdown of the transcript body of a nuclear-transcribed mRNA with stalls in translation elongation.
Identifier: GO:0070966
Synonyms: no-go decay; no-go mRNA decay; nuclear-transcribed mRNA breakdown, no-go decay; nuclear-transcribed mRNA catabolism, no-go decay; nuclear-transcribed mRNA degradation, no-go decay
Parent terms: is a nuclear-transcribed mRNA catabolic process
